# epithelium

Organism: Homo sapiens
Source: Harmonizome dataset TISSUES Text-mining Tissue Protein Expression Evidence Scores
Set type: tissue
Association: protein-tissue associations from automated text-mining of biomedical literature
Measurement: association by text-mining

A membranous cellular tissue that covers a free surface or lines a tube or cavity of an animal body and serves especially to enclose and protect the other parts of the body, to produce secretions and excretions, and to function in assimilation. (BRENDA Tissue and Enzyme Source Ontology, BTO_0000416)

Genes (1651):
ICAM1, NOS3, CDH1, VCAM1, VEGFA, FN1, SELE, TP53, TGFB1, VWF, TNF, AKT1, CFTR, KNG1, FGF2, HBA1, HBA2, TJP1, ALB, IL1B, CXCL8, SELP, CDH5, THBD, OCLN,
EDN1, KDR, EGFR, PCNA, FLT1, CD34, CASP3, CD44, ESR1, F8, PTGS2, SOD2, MMP2, MMP9, MUC5B, PLG, DNAH8, F3, CCL2, ERBB2, CD4, INS, KRT7, FGF1, SELL,
ACE, IL6, SRC, MUC1, HRAS, NPHS1, PLAT, JUN, MUC2, CCND1, CD79A, CAT, CAV1, GUCY2C, NPR1, DECR1, SERPINE1, KRT8, ALPP, KRT14, FGF7, TAC1, BAX, PGR, ALPG,
ALPL, NOTCH1, CLDN7, RAC1, RAC3, CDH2, IGF1, KRT20, ANGPT1, TLR4, ESAM, CDKN2A, IL1A, AR, KRT5, CLDN1, STAT3, ITGA4, PLAU, MET, CD68, SEBOX, HIF1A, GJA1, ANGPT2,
KRT18, CALCA, HMOX1, CDKN1A, ITGAM, GLB1, NFKBIA, ATR, VEGFC, KRT19, ANXA5, SMAD2, DNTT, NPHS2, MTOR, PROM1, SHH, COL18A1, THBS1, HGF, PTEN, CDC42, PGF, EDNRA, TG,
TNC, TF, KRAS, CXCL12, CDX2, ENO2, TIMP1, TGFB2, ACP3, TLR2, CLDN5, NRAS, ELANE, NES, MPO, FTH1, SERPINC1, CSF2, SCGB1A1, CTNNB1, FTL, OLR1, MCAM, PPARG, CLDN4,
FGFR2, WT1, PDGFB, RPE65, CCN2, BMP4, CXCL10, CRP, SCARB1, CALM1, LTF, VCL, CALM3, MUC4, CALM2, MMP1, TFPI, ITGAL, BRCA1, FGF10, IVL, HBEGF, GFAP, PIGR, FASLG,
APOE, TIMP2, FGFR1, MMP7, EZR, AQP1, CD36, TGFBR2, CADM1, CASP8, SDC1, LYVE1, MBTPS1, KLK3, SCARB2, ESR2, LRP2, NRP1, PDPN, SELPLG, PXN, MAPK8, TSLP, TGFB3, CXCL5,
F2R, MUC6, VIP, SMAD3, AMELX, CSN1S1, MAPK3, NKX2-1, ZEB1, EPCAM, CSN2, ABCB1, PTGER4, PLA2G1B, PROCR, LYZ, CLDN3, AMELY, SPP1, SI, PARP1, FOS, SYNPO, BCL2L1, ADM,
BIRC5, HLA-B, SYP, CHGA, TSPO, HSPA4, ANXA2, DEFB4A, MMP14, PTGS1, SFTPC, DSP, LCT, PROX1, AREG, TFF3, SLC2A1, NPPA, GSTA4, REN, GPX1, GSTA1, AQP5, DLL4, FLT4,
TERT, TIE1, TNFRSF1A, NOX4, SDC2, STAT1, GSTA3, TJP2, CXCL1, GSTA2, NOS2, SCNN1A, CTNND1, ANPEP, NPS, MAPK14, LGALS3, LAMB2, TLR3, CCL20, PTPN11, CD55, PKD1, MME, ENG,
SMAD4, MADCAM1, JUP, SGK1, BCL2, CD40, SST, PARD6A, MMP3, ILK, CALB2, GNAT3, THY1, P2RY2, CD2AP, ABCG2, ICAM2, DPP4, MKI67, CDK4, ACTG1, TGFBR1, HSP90AA1, ITGB2, GAPDH,
UPK3A, KRT3, TFF2, GPX4, MYLK, ZHX2, F2RL1, NGF, GPX5, RHO, ACTB, FLG, UPK2, CASP9, PTGIR, MSN, JAK2, CXCR2, TFRC, IGFBP3, JAG1, TLR5, ITGB4, CCL5, CDK2,
NR3C1, NID1, NCAM1, MYD88, CDKN1B, CCNB1, AKR1B1, PAX2, CD46, PTCH1, ADCY2, LGR5, IL4, LDLR, CD40LG, ERBB3, SCNN1G, KRT13, EFNB2, C5AR1, GCG, RELA, NOD2, FGFR3, DES,
S100A4, CEACAM1, NHERF1, TXN, GAST, CAMP, BSG, PAX8, RB1, IL10, APC, KRT4, NEDD4L, NR3C2, CTSD, EGR1, CLCA1, FCGRT, AFP, NT5E, MNX1, AGER, CTTN, ETS1, MIB1,
HPSE, LGALS7, ST8SIA2, LEP, MDM2, ITGA6, ITGB1, ECE1, TRPV5, HNF4A, GJA4, DNM2, PDGFRB, TNFSF10, RDX, ITGA2, ITGB3, CD86, ANXA1, EDN3, STX2, CYP1A1, IGF1R, HMGB1, FUT4,
NPPC, SLPI, TFF1, BMP7, ERBB4, NPY, F11R, F2, SERPINB1, IFNA1, PAX6, RLBP1, AQP3, AVP, TRPV4, ANG, SMAD7, KLF4, MUC16, CA2, DEFB1, LAP3, ZEB2, EPHB4, TRPV1,
PROS1, CCL3, GRP, EIF2AK3, TAP1, KLF2, S100A9, RNASEH2A, PF4, ACTN4, TIMP3, HSPD1, GOT2, NOX1, EPHA2, CCL13, AQP4, IGF2, MGAM, AQP2, NECTIN1, SOX2, CARD17P, IL13, LGALS1,
ATP4A, ATP12A, CD24, SIRT1, IL2, ODC1, AMBN, PPARA, MSLN, SCNN1B, STAT6, ABCA4, PALS1, KITLG, PTPN12, ADAMTS13, FHIT, NOS1, B3GAT1, APOB, GLI1, CD59, TYMP, CXCL9, CSN3,
ACVRL1, LPA, VASP, ADAM17, AHR, NOTCH4, LPL, CYBA, SFTPB, ST14, LOX, PCLAF, MAEA, VDR, PPIG, ATM, TRPV6, AFDN, S1PR1, CREB1, CXCR3, PTPRD, FOXJ1, PRL, ITGA5,
LALBA, RET, NOG, H3-3B, H3-3A, KRT1, H3-7, PTHLH, RNASE3, ID1, STK11, EDA, MFGE8, PTGES, ASIC2, CRYAA, BRCA2, KRT15, NOD1, CCR5, GSTP1, TRPC6, DUOX1, CX3CR1, UPK1A,
SFN, CDX1, FOXN1, MYC, CGN, BMI1, HDAC9, CCL21, KRT17, CALCOCO2, MLH1, CXCR1, CTSB, PKD2, EDNRB, CXCL2, MIF, HLA-C, KRT12, PDE5A, ZNF135, RIGI, PIK3CA, PTH, BEST1,
WNT5A, NFE2L2, LCN2, CTSS, CD58, ITGAV, AOC3, APOA1, CDK1, NGFR, KRT10, HAMP, VEGFB, CTSL, TSHR, CCL11, STAT5A, DUOX2, CLCA2, TNFRSF1B, SLC11A2, BMP2, BMPR2, BPIFA1, COL7A1,
HMGCR, CX3CL1, SPARC, RARA, DSG3, B2M, CYP1B1, MARVELD2, ITGA2B, WFDC2, GGT1, S100A8, SLC5A5, MSH2, PTPN3, H2AX, FSCN1, DCN, PRTN3, F7, GJB2, DMBT1, RPS6KB1, DSG1, ITGB6,
RBP1, CCR2, CEACAM6, PAK1, PTGDS, KRT16, CD9, CXCR4, CLCA4, DSG2, MIR21, ADSL, SP1, TLR9, FOLH1, SOD3, NHERF2, ESM1, SLC2A2, TWIST1, IKBKB, PTGIS, PRSS8, IRF1, PRF1,
BDNF, MUC3A, AGTR1, ELF3, TBX1, INSR, CR1, FOXP3, MMP13, COX5A, RBP3, MICA, SLC9A3, EFNA1, PTPRC, SFTPD, NOTCH2, PTAFR, XIAP, DLL1, SOX9, S100A7, RASSF1, NOTCH2NLA, SLC26A3,
BECN1, ITGB7, GATA3, PDGFRA, PSMC6, CXCL11, C3, ITGAE, IGFBP5, ENAM, TRPC1, ABCC3, SLC26A4, TYRO3, NANOG, IL17A, GJA5, IGFBP2, CCN1, STX1A, CYP2J2, IQGAP1, CCR3, MMP12, FGF8,
ATOH1, PIP, HLA-A, FGF4, CUBN, CRYAB, GRB2, CRYGS, KLF10, NR1I2, EZH2, LEF1, KCNQ1, ALPI, TTR, AIRE, PRLR, CALB1, ATP11A, FOXA2, UPK1B, PATJ, ITGB8, LAMP1, SDC4,
KLK1, TRPM6, CD63, TBXAS1, REL, PAEP, PKD1P6, HBE1, CAV2, GATA6, DAG1, ANK1, CDC25C, CMA1, HEY1, VCAN, CCR6, DICER1, DNMT1, KCNN4, CHEK1, AMACR, SERPINF2, PI3, CCL17,
GDNF, RUNX3, HNF1B, GSK3B, SPINT1, PRKN, GCH1, ANO1, KRT81, TPO, OXTR, MECOM, KIRREL1, CD209, FYN, SPRY1, CA9, LORICRIN, CTSG, IL32, CD80, SNAI1, ABCA1, MRC1, MSX1,
ACE2, TGM2, MMP10, MYO7A, TICAM2, G6PD, JAM3, CLU, ICAM3, MUC7, TACR1, CXCL16, SOCS3, APOH, SLC12A1, ITGA3, WNT3A, RARS1, CFH, SMO, PPY, GUSB, ELAVL3, NRP2, PTPA,
FGF9, LEPR, GATA4, SEMA3A, ARHGEF12, TYR, TPM1, HGFAC, TBXA2R, SPHK1, P2RX7, IDO1, PTN, SFRP1, HMGA2, PLA2G4A, SPDEF, CALR, GNRH1, DNMT3B, POMC, DSC2, DDIT3, HLA-E, SLC25A16,
KCNMA1, F10, MCM7, ADAM10, EPOR, IHH, ELAVL1, SMPD1, MMP20, PDGFC, TRAC, LY96, HEPH, CCR7, FURIN, NPC1L1, COL4A3, F12, RAC2, FOSL1, VHL, GSR, ANGPTL4, TJP3, IGFBP1,
GSN, VIM, ID2, RNGTT, ROBO4, PPP1R12A, NEDD4, TAGLN, CDH13, MDK, TGM1, ALCAM, CD151, IL18, BIRC2, CYP20A1, BIRC3, HECA, GJB6, TLR1, TUBA1A, CD47, BMPR1A, PPBP, WNT1,
PDGFA, PDE4A, GATA2, MAPK9, MST1, FST, SLC26A6, VASH1, IL5, ROCK1, GZMB, ASCL1, MITF, MSX2, KRT86, EPHB2, AGT, IRF3, NTN1, CXCL6, FSCN2, IL1RN, MLANA, CASR, TSC2,
HLA-DRB1, AZU1, PYY, MYLK3, FSCN3, XBP1, UTS2, CALD1, OSM, HRH1, DEFA5, IRS1, CSK, DAB2, FOXO1, SLC4A4, CLEC2A, BCL2L11, ISL1, NOTCH3, S100G, AIFM1, P4HB, DKK1, HPGDS,
TH, CDKN1C, LGALS7B, RUNX1, EIF4EBP1, EWSR1, CRB1, ENO1, BGN, TIAM1, PKN1, FOXA1, TP63, CHRNA4, MX1, TMPRSS2, ACHE, GLA, HSD11B2, ABCC1, ALOX5, CCND2, CCK, DCXR, RAB11A,
RETN, TRAF6, KLKB1, LATS1, CCND3, TAT, APLNR, HES5, EGFL7, HDAC1, IGHV3-30, GADD45A, KLF5, ETV4, CD5, GLYCAM1, KLK4, HSD17B1P1, WNT7B, FUT2, TNS1, CLDN18, ATG16L1, EPB41, MMP8,
STC1, FOXP2, ABCC2, IFNB1, RICTOR, IL33, MCM2, ADA, NTS, AQP8, FOXC2, GCLC, EEA1, MMP25, DNM1, CRYZ, JAK1, MAP2K3, CLEC4M, RARB, MB, HSP90B1, KAT5, GPER1, ARPP21,
NEUROD1, LRAT, MMP11, MIP, NUCLEOLIN, MAPK1, CCR1, IL15, CXCL3, ENPEP, LIPG, THBS2, EREG, PKP1, CALCRL, CYP2B6, RDH5, UMOD, DLG1, UBE2S, WNT2, SERPINA1, RBPJ, ARHGEF1, MARCKS,
PRDX5, CXCL13, STAB1, SPRR1B, ARF3, CDK6, PRKD1, DEFB103B, FOXM1, LGALS4, DSC3, KEAP1, FUT7, SAR1A, CNGA2, EDN2, TBK1, NEUROG3, SERPIND1, CP, FBN1, ARF6, ATIC, DDAH1, TRPC4,
RAB13, CLDN16, XDH, MERTK, ELF5, LUM, MAP2, SLC16A3, SHBG, SRY, SERPINA4, ATF3, ROCK1P1, SOX17, PTPRN2, MAP2K1, CYP3A4, MMP26, PODXL, HSF1, F5, EPO, KCNJ1, SLC40A1, C1QBP,
CD69, NUMB, NFAT5, S100A6, KLRK1, HEY2, DDAH2, HLA-G, PROC, RAP2B, BDKRB2, PROK1, MYO6, ANTXR1, BPI, CBL, TGFBI, BTC, SAG, HFE, ELP1, CBS, CXADR, SLC3A1, CD163,
P2RY6, CDH11, TRPC3, CEBPD, ALK, S100P, AGR2, LPAR2, ADRB2, AMOT, IL2RA, RAB1B, IL22, PLS1, LAMC2, GOT1, GJC1, TMSB4X, S1PR3, CYSLTR2, FPR2, PLCB2, AKR1C3, SPRR3, TNFRSF12A,
COL17A1, S100A10, TRPM7, PTPRO, FGF3, EFNB1, NLRP3, JAG2, SYK, ROCK2, CLCN3, RELB, IGFBP7, AKT2, ASS1, LPO, CSF1R, GLI2, ABCC4, ACKR1, CA4, TAL1, IL11, CCL25, RGR,
GHRL, GSTM1, CCL19, WNT7A, NR2F2, CCL7, HPR, CD82, JUND, PIGF, WNT11, LTA, RGMA, GDF2, STX3, IL1R1, ABO, FADD, RHOB, IGFBP6, NR1H4, ROBO1, ERCC1, MCM8, MYO1A,
PSCA, EPHX2, PTK2, LCK, CRK, GGT2P, MAP4, SERPINH1, F9, ANXA4, HNF1A, TNFRSF11B, MGAT5, YAP1, CTSA, MYH11, ERVW-1, VANGL2, BCAM, AXL, AXIN2, NQO1, SMAD5, VEGFD, CCL22,
CNR1, WNK4, PHB1, MUC13, PCDH8, MSH6, GJB1, ARHGAP35, HSPA8, PPARD, CTRL, SEMA3F, KL, METAP2, TXNIP, RALA, P2RX1, CCL4, CEACAM8, PTK2B, PIGA, ATF4, ATG5, FSHR, TRPM5,
SKP2, CDC25A, EPX, LAMA5, BDKRB1, NFIC, SOX18, SNAI2, FGFR4, OTX2, HPGD, EPHB3, BEND3, FASN, NME2, NMU, HAS1, HAS2, HP, P2RX3, SERPINE2, MYO5B, TFAP2A, ABCG5, DEFB103A,
PLCG1, SFRP2, PAX3, SPRY2, RETNLB, GAS6, GDF15, SLC39A4, NTF3, H4C3, H4C2, H4C1, H4C6, H4C5, H4C4, H4C12, H4C11, H4C9, H4C8, H4C15, H4C14, ECT2, LRPAP1, H4C13, MAP3K5,
H4C16, TLR7, PKHD1, SERPINB3, PRDX6, CCL26, S100A2, ITGA1, ESRP1, CLDN8, ODAM, IFNG, CLDN2, ZYX, MAPT, GLUL, VIL1, CD276, CRLF2, UBE2K, NFKBIB, HTRA1, FRAS1, TREH, INHA,
CLDN6, KRT6A, PRDX1, SLC1A5, DCLK1, PLXNB1, NFIB, RAB8A, NOX5, LAMP2, SRF, P2RX4, PDLIM7, RUNX2, GP2, CBLIF, PTPN1, CA7, GPIHBP1, RAPGEF3, HAVCR1, AMTN, SCARF1, ENTPD2, NFIX,
CYP2E1, RNASE7, ID3, SLC15A1, OR2AG1, POR, SLC16A4, DDR1, ADAM15, ADAMTS1, ACTA1, IL3, CHAT, GCLM, SIX1, PTPRJ, VSX2, ABCG8, TFPI2, OSGEP, CCM2, MIR17, CSF1, HOXA10, MIR145,
AP1M2, CD19, CHST4, SCTR, CLDN15, ENPP2, NDRG1, LIN7A, PRKDC, FZD4, SLC10A2, FLNA, NAMPT, PPL, FOLR1, KRIT1, YES1, SLC26A9, MMD, TLK2, EPAS1, ABCB4, SLC16A1, MIR203A, AURKA,
UNC5B, UBR5, RBP2, ORAI1, CYP1A2, COL1A2, NPR3, BMX, PLK1, L1CAM, KRT6B, CCNE1, DSPP, MRPS7, CYP27B1, GBP1, PRNP, CSH1, STOM, MPDZ, ISG15, YY1, ALOX15B, HSD3B1, PLA2G2A,
NEUROG1, PDZK1, CSH2, DEFB104B, P2RX2, OVGP1, SLC34A2, TMTC1, HOXB7, RAB25, PKP3, CLDN11, SAA1, TRPA1, PTK6, IL7, MGP, SLCO2A1, SELENOS, HOXA5, SERPINB2, SCRIB, PARD3, FABP6, ETV2,
RAMP2, MAP1LC3B, CLEC1B, CD248, PROS2P, GUK1, CTSC, SLC7A7, TRPM8, AXIN1, GLI3, SDF4, E2F3, ATF6, MTTP, IRF6, NTF4, CYP2A6, ABCG1, PLEK, CCL24, STIM1, SLC8A1, PLXND1, CANX,
TRO, TOP1, RAG1, NF1, MARK3, TWIST2, DKK3, WIF1, SOX10, SEMA4D, RBFOX3, CEBPB, LBP, BCHE, MAL, CXCR6, HDAC2, CXCL14, YBX1, KLK7, STAB2, CST3, MYH9, RPSA, PLIN2,
NFIA, DAPK1, MAPK11, GAP43, SMARCA2, RDH11, SMPD2, PTPRB, IRAK1, COL8A2, SLC29A1, LTBR, HSH2D, CA6, FUT3, ATG7, CREBBP, FZD1, AMBP, CD38, BGLAP, ANGPT4, NF2, FOXC1, PHF13,
PRKCSH, MPV17, WEE1, GLS, TEK, AQP7, NKX2-2, FOXF1, FRS2, CAST, UGT1A1, HRH2, MUC17, HNMT, TGFA, WNT6, EPHA4, HDAC3, OGG1, MIR221, CD83, GYPC, GPX2, MARK2, PNP,
CD81, G6PC1, ITGA9, TALDO1, SS18, EIF4E, RTN4R, KCNJ8, CYP2A13, VSX1, CCL8, GLRX, OLIG2, RACK1, CIITA, GAL, MGAT4C, ADRA1D, GSTT4, HSD17B2, NRG1, ZFYVE9, GSTT1, LMX1B, CDH6,
E2F4, CTLA4, SLC9A1, CSTA, ATF2, ATP6AP2, KLK6, STAT5B, S1PR2, ACO2, PSIP1, ATP7A, NID2, HSPA1A, FUT1, GLS2, CST4, ARID1A, KCNJ10, PIK3CG, CABIN1, CD1D, PPIA, ELN, SLC30A1,
CNMD, SLC29A2, TIMP4, SIX2, MICB, NME1-NME2, PAX9, SPINK5, APAF1, SLC5A8, FRY, TNFSF15, PRKG1, ANXA7, CITED1, CYP26A1, SMAD6, IRF7, LAMA3, ADCYAP1, NEO1, LIFR, CLDN14, TYRP1, MUC12,
STAT2, SERPINA5, SERPINF1, RPS6, CRYBB1, CASP2, AMOTL1, RAG2, FZD6, CYLD, CTSE, CIB1, AURKB, ATP2B1, NECTIN2, SRSF1, PDGFD, CUL1, UGT1A10, PLA2G10, CTNNA1, DNASE1, SPG7, MIR222, CHRM3,
CDC25B, CD74, SIGIRR, UGT1A7, MBP, GP5, GPC1, GIT1, CHM, CYBRD1, CISH, PON1, MSMB, WASL, SLCO2B1, RBMS1, DLK1, ERN1, TNFSF13B, CELSR1, EPHA1, ATP6V0A1, DIABLO, ANO2, PTF1A,
ATP2C1, CDKN2B, FES, CPB2, MAML2, OGT, PRCP, ADO, UGT1A8, PHYH, CYP2C9, CAV3, ADIPOR1, BMP6, PTS, HPX, LGALS9, KIT, RFC2, TCHH, AK6, HOXA1, FZD7, PKM, ANKK1,
EPC2
